Organism: Homo sapiens
Source: Human Phenotype Ontology gene annotations

Genes with this phenotype in their diseases (115):
- ABCA1 (ATP binding cassette subfamily A member 1): hypoalphalipoproteinemia, primary, 1 (OMIM:604091); Tangier disease (OMIM:205400)
- ABCC6 (ATP binding cassette subfamily C member 6): arterial calcification, generalized, of infancy, 2 (OMIM:614473, 2/2); arterial calcification, generalized, of infancy, 1 (OMIM:208000)
- ABCC9 (ATP binding cassette subfamily C member 9): Hereditary atrial fibrillation (ORPHA:334, occasional)
- ABCG5 (ATP binding cassette subfamily G member 5): Homozygous familial hypercholesterolemia (ORPHA:391665, frequent)
- ABCG8 (ATP binding cassette subfamily G member 8): Homozygous familial hypercholesterolemia (ORPHA:391665, frequent)
- ADAMTS13 (ADAM metallopeptidase with thrombospondin type 1 motif 13): congenital thrombotic thrombocytopenic purpura (OMIM:274150, 5/120)
- ANTXR1 (ANTXR cell adhesion molecule 1): GAPO syndrome (OMIM:230740, 1/4)
- APOB (apolipoprotein B): Homozygous familial hypercholesterolemia (ORPHA:391665, frequent)
- ATRX (ATRX chromatin remodeler): Cushing disease (ORPHA:96253, occasional)
- BAZ1B (bromodomain adjacent to zinc finger domain 1B): Williams syndrome (ORPHA:904, occasional)
- BCHE (butyrylcholinesterase): Hereditary butyrylcholinesterase deficiency (ORPHA:132, very rare)
- BRAF (B-Raf proto-oncogene, serine/threonine kinase): Noonan syndrome with multiple lentigines (ORPHA:500, occasional); Cushing disease (ORPHA:96253, occasional); Craniopharyngioma (ORPHA:54595, very rare)
- BUD23 (BUD23 rRNA methyltransferase and ribosome maturation factor): Williams syndrome (ORPHA:904, occasional)
- C4A (complement C4A (Chido/Rodgers blood group)): Behçet disease (ORPHA:117, occasional)
- CALR (calreticulin): Essential thrombocythemia (ORPHA:3318, very frequent)
- CBS (cystathionine beta-synthase): classic homocystinuria (OMIM:236200)
- CCND1 (cyclin D1): Von Hippel-Lindau disease (ORPHA:892, very rare)
- CCR1 (C-C motif chemokine receptor 1): Behçet disease (ORPHA:117, occasional)
- CD4 (CD4 molecule): Whipple disease (ORPHA:3452, occasional)
- CDH23 (cadherin related 23): Cushing disease (ORPHA:96253, occasional)
- CELA2A (chymotrypsin like elastase 2A): abdominal obesity-metabolic syndrome 4 (OMIM:618620, 13/36)
- CEP19 (centrosomal protein 19): obesity due to CEP19 deficiency (OMIM:615703)
- CFTR (CF transmembrane conductance regulator): Idiopathic bronchiectasis (ORPHA:60033, occasional)
- CLIP2 (CAP-Gly domain containing linker protein 2): Williams syndrome (ORPHA:904, occasional)
- CTNNB1 (catenin beta 1): Craniopharyngioma (ORPHA:54595, very rare)
- CYP27A1 (cytochrome P450 family 27 subfamily A member 1): cerebrotendinous xanthomatosis (OMIM:213700)
- DNAJC30 (DnaJ heat shock protein family (Hsp40) member C30): Williams syndrome (ORPHA:904, occasional)
- DYRK1B (dual specificity tyrosine phosphorylation regulated kinase 1B): abdominal obesity-metabolic syndrome 3 (OMIM:615812, 23/27)
- EIF4H (eukaryotic translation initiation factor 4H): Williams syndrome (ORPHA:904, occasional)
- ELN (elastin): Williams syndrome (ORPHA:904, occasional)
- ENPP1 (ectonucleotide pyrophosphatase/phosphodiesterase 1): arterial calcification, generalized, of infancy, 1 (OMIM:208000)
- EPOR (erythropoietin receptor): primary familial polycythemia due to EPO receptor mutation (OMIM:133100)
- ERAP1 (endoplasmic reticulum aminopeptidase 1): Behçet disease (ORPHA:117, occasional)
- FAS (Fas cell surface death receptor): Behçet disease (ORPHA:117, occasional)
- FKBP6 (FKBP prolyl isomerase family member 6 (inactive)): Williams syndrome (ORPHA:904, occasional)
- GATA4 (GATA binding protein 4): Hereditary atrial fibrillation (ORPHA:334, occasional)
- GATA5 (GATA binding protein 5): Hereditary atrial fibrillation (ORPHA:334, occasional)
- GATA6 (GATA binding protein 6): Hereditary atrial fibrillation (ORPHA:334, occasional)
- GJA5 (gap junction protein alpha 5): Hereditary atrial fibrillation (ORPHA:334, occasional)
- GLA (galactosidase alpha): Fabry disease (OMIM:301500)
- GTF2I (general transcription factor IIi): Williams syndrome (ORPHA:904, occasional)
- GTF2IRD1 (GTF2I repeat domain containing 1): Williams syndrome (ORPHA:904, occasional)
- GTF2IRD2 (GTF2I repeat domain containing 2): Williams syndrome (ORPHA:904, occasional)
- HGD (homogentisate 1,2-dioxygenase): Alkaptonuria (ORPHA:56, occasional)
- HLA-B (major histocompatibility complex, class I, B): Stevens-Johnson syndrome (ORPHA:36426, occasional); Takayasu arteritis (ORPHA:3287, frequent); Behçet disease (ORPHA:117, occasional)
- IFNGR1 (interferon gamma receptor 1): Behçet disease (ORPHA:117, occasional)
- IKZF1 (IKAROS family zinc finger 1): Stevens-Johnson syndrome (ORPHA:36426, occasional)
- IL10 (interleukin 10): Behçet disease (ORPHA:117, occasional)
- IL12A (interleukin 12A): Behçet disease (ORPHA:117, occasional)
- IL12A-AS1 (IL12A antisense RNA 1): Behçet disease (ORPHA:117, occasional)
- IL12B (interleukin 12B): Takayasu arteritis (ORPHA:3287, frequent)
- IL23R (interleukin 23 receptor): Behçet disease (ORPHA:117, occasional)
- IRF4 (interferon regulatory factor 4): Whipple disease (ORPHA:3452, occasional)
- JAK2 (Janus kinase 2): primary familial polycythemia due to EPO receptor mutation (OMIM:133100); Essential thrombocythemia (ORPHA:3318, very frequent)
- KCNA5 (potassium voltage-gated channel subfamily A member 5): Hereditary atrial fibrillation (ORPHA:334, occasional)
- KCNE1 (potassium voltage-gated channel subfamily E regulatory subunit 1): Hereditary atrial fibrillation (ORPHA:334, occasional)
- KCNE2 (potassium voltage-gated channel subfamily E regulatory subunit 2): Hereditary atrial fibrillation (ORPHA:334, occasional)
- KCNJ2 (potassium inwardly rectifying channel subfamily J member 2): Hereditary atrial fibrillation (ORPHA:334, occasional)
- KCNJ3 (potassium inwardly rectifying channel subfamily J member 3): Hereditary atrial fibrillation (ORPHA:334, occasional)
- KCNJ5 (potassium inwardly rectifying channel subfamily J member 5): Hereditary atrial fibrillation (ORPHA:334, occasional)
- KCNQ1 (potassium voltage-gated channel subfamily Q member 1): Hereditary atrial fibrillation (ORPHA:334, occasional)
- KLRC4 (killer cell lectin like receptor C4): Behçet disease (ORPHA:117, occasional)
- LDLR (low density lipoprotein receptor): Homozygous familial hypercholesterolemia (ORPHA:391665, frequent)
- LDLRAP1 (low density lipoprotein receptor adaptor protein 1): Homozygous familial hypercholesterolemia (ORPHA:391665, frequent)
- LIMK1 (LIM domain kinase 1): Williams syndrome (ORPHA:904, occasional)
- LMNA (lamin A/C): Hutchinson-Gilford progeria syndrome (OMIM:176670); Hutchinson-Gilford progeria syndrome (ORPHA:740, occasional)
- LPL (lipoprotein lipase): hyperlipidemia, familial combined, LPL related (OMIM:144250)
- LRP6 (LDL receptor related protein 6): coronary artery disease, autosomal dominant 2 (OMIM:610947)
- MEF2A (myocyte enhancer factor 2A): coronary artery disease, autosomal dominant, 1 (OMIM:608320, 9/13)
- MEFV (MEFV innate immunity regulator, pyrin): Familial Mediterranean fever (ORPHA:342, occasional); Behçet disease (ORPHA:117, occasional)
- METTL27 (methyltransferase like 27): Williams syndrome (ORPHA:904, occasional)
- MLX (MAX dimerization protein MLX): Takayasu arteritis (ORPHA:3287, frequent)
- MPL (MPL proto-oncogene, thrombopoietin receptor): Essential thrombocythemia (ORPHA:3318, very frequent)
- MYH7 (myosin heavy chain 7): Ebstein malformation of the tricuspid valve (ORPHA:1880, very rare)
- MYH9 (myosin heavy chain 9): macrothrombocytopenia and granulocyte inclusions with or without nephritis or sensorineural hearing loss (OMIM:155100); MYH9-related syndromic thrombocytopenia (ORPHA:182050, very rare)
- MYL4 (myosin light chain 4): Hereditary atrial fibrillation (ORPHA:334, occasional)
- NCF1 (neutrophil cytosolic factor 1): Williams syndrome (ORPHA:904, occasional)
- NKX2-5 (NK2 homeobox 5): Hereditary atrial fibrillation (ORPHA:334, occasional)
- NKX2-6 (NK2 homeobox 6): Hereditary atrial fibrillation (ORPHA:334, occasional)
- NPPA (natriuretic peptide A): Hereditary atrial fibrillation (ORPHA:334, occasional)
- NR3C1 (nuclear receptor subfamily 3 group C member 1): Cushing disease (ORPHA:96253, occasional)
- NUP155 (nucleoporin 155): Hereditary atrial fibrillation (ORPHA:334, occasional)
- OAS2 (2'-5'-oligoadenylate synthetase 2): autoimmune interstitial lung, joint, and kidney disease (OMIM:621409, 1/1)
- PCSK9 (proprotein convertase subtilisin/kexin type 9): Homozygous familial hypercholesterolemia (ORPHA:391665, frequent)
- PIGA (phosphatidylinositol glycan anchor biosynthesis class A): Paroxysmal nocturnal hemoglobinuria (ORPHA:447, occasional)
- PITX2 (paired like homeodomain 2): Hereditary atrial fibrillation (ORPHA:334, occasional)
- PTPN11 (protein tyrosine phosphatase non-receptor type 11): Noonan syndrome with multiple lentigines (ORPHA:500, occasional)
- RAF1 (Raf-1 proto-oncogene, serine/threonine kinase): Noonan syndrome with multiple lentigines (ORPHA:500, occasional)
- RFC2 (replication factor C subunit 2): Williams syndrome (ORPHA:904, occasional)
- SCN1B (sodium voltage-gated channel beta subunit 1): Hereditary atrial fibrillation (ORPHA:334, occasional)
- SCN2B (sodium voltage-gated channel beta subunit 2): Hereditary atrial fibrillation (ORPHA:334, occasional)
- SCN3B (sodium voltage-gated channel beta subunit 3): Hereditary atrial fibrillation (ORPHA:334, occasional)
- SCN4B (sodium voltage-gated channel beta subunit 4): Hereditary atrial fibrillation (ORPHA:334, occasional)
- SCN5A (sodium voltage-gated channel alpha subunit 5): Hereditary atrial fibrillation (ORPHA:334, occasional)
- SCNN1A (sodium channel epithelial 1 subunit alpha): Idiopathic bronchiectasis (ORPHA:60033, occasional)
- SCNN1B (sodium channel epithelial 1 subunit beta): Idiopathic bronchiectasis (ORPHA:60033, occasional)
- SCNN1G (sodium channel epithelial 1 subunit gamma): Idiopathic bronchiectasis (ORPHA:60033, occasional)
- SH2B3 (SH2B adaptor protein 3): primary familial polycythemia due to EPO receptor mutation (OMIM:133100); Essential thrombocythemia (ORPHA:3318, very frequent)
- SLC2A10 (solute carrier family 2 member 10): Arterial tortuosity syndrome (ORPHA:3342, occasional)
- STAT4 (signal transducer and activator of transcription 4): Behçet disease (ORPHA:117, occasional)
- STX1A (syntaxin 1A): Williams syndrome (ORPHA:904, occasional)
- TBL2 (transducin beta like 2): Williams syndrome (ORPHA:904, occasional)
- TET2 (tet methylcytosine dioxygenase 2): Essential thrombocythemia (ORPHA:3318, very frequent)
- THOC2 (THO complex subunit 2): X-linked intellectual disability-short stature-overweight syndrome (ORPHA:457240, occasional)
- TLR4 (toll like receptor 4): Behçet disease (ORPHA:117, occasional)
- TMEM270 (transmembrane protein 270): Williams syndrome (ORPHA:904, occasional)
- TP53 (tumor protein p53): Cushing disease (ORPHA:96253, occasional); Essential thrombocythemia (ORPHA:3318, very frequent)
- TTN (titin): Hereditary atrial fibrillation (ORPHA:334, occasional)
- UBAC2 (UBA domain containing 2): Behçet disease (ORPHA:117, occasional)
- USP48 (ubiquitin specific peptidase 48): Cushing disease (ORPHA:96253, occasional)
- USP8 (ubiquitin specific peptidase 8): Cushing disease (ORPHA:96253, occasional)
- VHL (von Hippel-Lindau tumor suppressor): Von Hippel-Lindau disease (ORPHA:892, very rare)
- VPS37D (VPS37D subunit of ESCRT-I): Williams syndrome (ORPHA:904, occasional)
- WRN (WRN RecQ like helicase): Werner syndrome (ORPHA:902, frequent)
- ZMPSTE24 (zinc metallopeptidase STE24): Hutchinson-Gilford progeria syndrome (ORPHA:740, occasional)

Phenotype: Myocardial infarction
Necrosis of the myocardium caused by an obstruction of the blood supply to the heart and often associated with chest pain, shortness of breath, palpitations, and anxiety as well as characteristic EKG findings and elevation of serum markers including creatine kinase-MB fraction and troponin.
Identifier: HP:0001658
Synonyms: Heart attack; MI
Parent terms: is a Acute coronary syndrome
